Disease: Hyperphenylalaninaemia
Species: Homo sapiens
Database: DisGeNET, all sources
UMLS: C0751435
Class: Disease or Syndrome

Score 0.3 or more (2):
PAH, QDPR

Score 0.1 to 0.3 (3):
GCH1 PTS PCBD1

Score below 0.1, mostly text-mined (25):
DNAJC12, CACNA1A, SPR, NIF3L1, PHC1, EGLN2, EGLN3, RAB4B-EGLN2, AGT, COL1A1, PHC2, GPX3, HPD, HSPA4, OGDH, PAM, HNF1A, SLC7A5, PDSS1, LRIT1, LAT, EGLN1, MFN1, SHCBP1, TPH2
